positive regulation of interleukin-8 production
Homo sapiens, Gene Ontology annotations

Any process that activates or increases the frequency, rate, or extent of interleukin-8 production.

Identifier: GO:0032757
Synonyms: positive regulation of IL-8 production; up regulation of interleukin-8 production; up-regulation of interleukin-8 production; upregulation of interleukin-8 production
Parent terms: is a positive regulation of cytokine production; is a regulation of interleukin-8 production
Regulates: positively regulates interleukin-8 production
Aspect: biological process
Evidence codes: IDA direct assay; IEA electronic annotation; IGI genetic interaction; IMP mutant phenotype; ISS sequence or structural similarity

Genes annotated directly (66):
- ADIPOQ (adiponectin, C1Q and collagen domain containing): involved in, IDA PMID:19524870
- AFAP1L2 (actin filament associated protein 1 like 2): involved in, IDA PMID:17412687
- APOA2 (apolipoprotein A2): involved in, IDA PMID:11591715
- BCL10 (BCL10 immune signaling adaptor): involved in, IMP PMID:17095757
- CALCA (calcitonin related polypeptide alpha): involved in, IDA PMID:16904178
- CAMP (cathelicidin antimicrobial peptide): involved in, IMP (occurs in keratinocyte) PMID:14978112
- CD14 (CD14 molecule): involved in, IMP PMID:15039339
- CD2 (CD2 molecule): involved in, IMP PMID:19109405
- CD244 (CD244 molecule): involved in, IDA PMID:8376943
- CD58 (CD58 molecule): involved in, IMP PMID:19109405
- CD74 (CD74 molecule): involved in, IMP (occurs in chondrocyte) PMID:24569872
- CHI3L1 (chitinase 3 like 1): involved in, ISS; IEA
- CLEC7A (C-type lectin domain containing 7A): involved in, IMP (occurs in intestinal epithelial cell) PMID:25251945
- DDIT3 (DNA damage inducible transcript 3): involved in, IMP PMID:20829347
- DEFA5 (defensin alpha 5): involved in, IDA PMID:19589339
- DUOX1 (dual oxidase 1): involved in, IMP PMID:19386603
- ELANE (elastase, neutrophil expressed): involved in, IDA PMID:14730209
- F2R (coagulation factor II thrombin receptor): involved in, IDA PMID:17404307
- F2RL1 (F2R like trypsin receptor 1): involved in, IDA PMID:15155775; IDA PMID:17404307; IDA PMID:18622013; IDA PMID:19865078
- F3 (coagulation factor III, tissue factor): acts upstream of or within, IMP PMID:22556343
- FADD (Fas associated via death domain): involved in, IDA PMID:16127453
- FCN1 (ficolin 1): involved in, IMP PMID:21037097
- FFAR2 (free fatty acid receptor 2): involved in, IMP PMID:21037097
- GDF2 (growth differentiation factor 2): involved in, IDA PMID:19366699
- HMGB1 (high mobility group box 1): involved in, IDA PMID:26961863
- HSPA1A (heat shock protein family A (Hsp70) member 1A): involved in, IMP (happens during response to muramyl dipeptide; occurs in colon epithelial cell; causally upstream of cellular response to tumor necrosis factor) PMID:24790089; IEA
- HSPA1B (heat shock protein family A (Hsp70) member 1B): involved in, IMP (happens during response to muramyl dipeptide; occurs in colon epithelial cell; happens during cellular response to tumor necrosis factor) PMID:24790089; IEA
- HYAL2 (hyaluronidase 2): involved in, IDA (occurs in monocyte) PMID:19443707
- IL17D (interleukin 17D): involved in, IDA (part of endothelial cell) PMID:12097364
- IL1B (interleukin 1 beta): involved in, IDA PMID:19524870
- IL6 (interleukin 6): involved in, IDA (occurs in peripheral blood mononuclear cell; part of positive regulation of cytokine production involved in inflammatory response) PMID:31886314
- LAMTOR5 (late endosomal/lysosomal adaptor, MAPK and MTOR activator 5): involved in, IGI with RELA PMID:21343296
- LBP (lipopolysaccharide binding protein): involved in, IDA PMID:8409400
- LEP (leptin): involved in, IDA PMID:19688109
- LGALS9 (galectin 9): involved in, IMP (occurs in mast cell) PMID:24465902
- LILRA2 (leukocyte immunoglobulin like receptor A2): involved in, IMP PMID:22479404
- MAVS (mitochondrial antiviral signaling protein): involved in, IDA PMID:16127453
- MYD88 (MYD88 innate immune signal transduction adaptor): involved in, IMP (part of defense response to bacterium) PMID:20219467
- NLRP10 (NLR family pyrin domain containing 10): involved in, IMP PMID:22672233
- NOD1 (nucleotide binding oligomerization domain containing 1): involved in, IDA PMID:15653568
- NOD2 (nucleotide binding oligomerization domain containing 2): involved in, IMP (happens during response to muramyl dipeptide; occurs in colon epithelial cell; happens during cellular response to tumor necrosis factor) PMID:24790089
- NOS2 (nitric oxide synthase 2): involved in, IDA PMID:19688109
- PARK7 (Parkinsonism associated deglycase): acts upstream of, IDA (has input CXCL8) PMID:21097510
- PLA2G1B (phospholipase A2 group IB): acts upstream of, ISS PMID:15528384
- PRG3 (proteoglycan 3, pro eosinophil major basic protein 2): involved in, IDA PMID:10318872
- PRKD2 (protein kinase D2): involved in, IMP PMID:16928771
- PYCARD (PYD and CARD domain containing): involved in, IMP PMID:16982856
- RAB1A (RAB1A, member RAS oncogene family): involved in, IMP PMID:22939626
- RELA (RELA proto-oncogene, NF-kB subunit): acts upstream of, IDA PMID:27203220 | involved in, IGI with LAMTOR5 PMID:21343296
- RIGI (RNA sensor RIG-I): involved in, IDA PMID:24409285
- RIPK1 (receptor interacting serine/threonine kinase 1): involved in, IDA PMID:16127453
- SERPINE1 (serpin family E member 1): involved in, IMP PMID:19916862
- STAT3 (signal transducer and activator of transcription 3): involved in, IGI with RNAcentral:URS00004E0808_9606, IL6 (occurs in peripheral blood mononuclear cell; part of positive regulation of cytokine production involved in inflammatory response) PMID:31886314
- SYK (spleen associated tyrosine kinase): involved in, IMP (occurs in intestinal epithelial cell) PMID:25251945
- TIRAP (TIR domain containing adaptor protein): involved in, IMP PMID:16301656
- TLR1 (toll like receptor 1): involved in, IGI with ComplexPortal:CPX-1134, TLR2 (occurs in embryonic cell (metazoa); occurs in kidney cell; part of cellular response to amyloid-beta) PMID:22198949
- TLR2 (toll like receptor 2): acts upstream of, IDA (occurs in intestinal epithelial cell) PMID:17128265 | involved in, IDA PMID:19740627; IGI with ComplexPortal:CPX-1134 (occurs in embryonic cell (metazoa); occurs in kidney cell; part of cellular response to amyloid-beta) PMID:22198949
- TLR3 (toll like receptor 3): acts upstream of, IDA (occurs in intestinal epithelial cell) PMID:17128265
- TLR4 (toll like receptor 4): involved in, IDA PMID:17951129; IDA PMID:19740627; IDA (occurs in macrophage derived foam cell) PMID:21329689
- TLR5 (toll like receptor 5): acts upstream of, IDA (occurs in intestinal epithelial cell) PMID:17128265
- TLR7 (toll like receptor 7): involved in, IMP PMID:16188996; IDA PMID:19740627; IEA
- TLR8 (toll like receptor 8): involved in, IMP PMID:16188996; IEA
- TLR9 (toll like receptor 9): acts upstream of, IDA (occurs in intestinal epithelial cell) PMID:17128265 | involved in, IDA PMID:19740627; IDA PMID:24409285; IEA
- TNF (tumor necrosis factor): acts upstream of or within, IDA (causally upstream of positive regulation of interleukin-8 production; occurs in keratinocyte) PMID:23608026; IGI with RNAcentral:URS00004DA9DB_9606 (occurs in keratinocyte) PMID:23608026; IDA PMID:31824476 | involved in, IDA PMID:20551324; IMP (has input NOD2) PMID:24790089
- WNT5A (Wnt family member 5A): involved in, IEA
- ZNF580 (zinc finger protein 580): involved in, IDA PMID:21830064

Complexes and other annotated entities (1):
- Amyloid-beta protein 42 oligomeric complex: involved in, IGI with TLR2 (occurs in embryonic cell (metazoa); occurs in kidney cell) PMID:22198949
